Organism: Macaca mulatta
Source: Gene Ontology annotations
Aspect: biological process
Evidence codes: IEA electronic annotation

Genes annotated directly (1):
- TNFAIP3 (TNF alpha induced protein 3): involved in, IEA

GO term: negative regulation of toll-like receptor 5 signaling pathway
Any process that stops, prevents, or reduces the frequency, rate, or extent of toll-like receptor 5 signaling pathway.
Identifier: GO:0034148
Synonyms: negative regulation of TLR5 signaling pathway; negative regulation of toll-like receptor 5 signalling pathway
Parent terms: is a negative regulation of immune system process; is a negative regulation of signal transduction; is a regulation of toll-like receptor 5 signaling pathway
Regulates: negatively regulates toll-like receptor 5 signaling pathway
